Pclaf
Mus musculus, miEAA, miRTarBase mature

microRNAs (9):
mmu-miR-1195, mmu-miR-3082-5p, mmu-miR-3089-5p, mmu-miR-381-3p, mmu-miR-539-3p, mmu-miR-665-3p, mmu-miR-706, mmu-miR-759, mmu-miR-804
